Organism: Homo sapiens
Source: miEAA, NPInter mature

microRNAs (4):
- hsa-miR-217-5p
- hsa-miR-3184-3p
- hsa-miR-375-3p
- hsa-miR-1251-5p

microRNA set: CTB-131B5.5
